# Caudatenucleus

Organism: Homo sapiens
Source: Harmonizome dataset BioGPS Human Cell Type and Tissue Gene Expression Profiles
Set type: cell type or tissue
Association: gene-cell type or tissue associations by differential expression of gene across cell types and tissues
Measurement: gene expression by microarray

One of the centrally-located portions of the brain affected by Huntington's Disease. Speech and swallowing problems arise when this region and another region called the putamen are affected. (BRENDA Tissue and Enzyme Source Ontology, BTO_0000211)

High expression (539):
EVI5L, GPR6, PPP1R16B, GPR88, CYP46A1, HRH3, COCH, NSG2, NCDN, RGS14, PDE1B, HPCA, PDYN, HTR2C, PDE10A, KCNAB1, TTYH1, ARPP21, PENK, PPP1R1B, LAMP5, BCR, RGS9, IL18BP, TAC1,
ANO3, ENTPD3, DGKB, GABRA4, DRD2, NECAB2, GNG7, AIFM3, CPLX2, RIC8B, EFCC1, ARPP19, GNAL, APLP1, LGI1, GRM3, DRD1, RAP1GAP, SP6, THRA, SPRYD3, INPP5A, MLC1, CAMKV, MCTP1,
LARGE1, MNMIP1, HACD2, LRP4, ECPAS, SIPA1L1, DDN, METRN, RTN4RL1, CALB1, GAD2, OPALIN, MTSS2, ATP2B1, CGREF1, SYNPR, DOCK4, PDZD2, MINK1, ME3, KCTD1, CAPN10, GPR158, ADISSP, HCN2,
WFDC12, PCP4, R3HDML, FKTN, KLHL2, SIK3, CERCAM, ULK1, GPR52, KLHL13, PLPPR1, FBXL16, PRMT8, RHOBTB2, BAALC, TTYH2, MGAT5B, NPM2, CACNA2D3, LRPAP1, MDFI, RPL7L1, FAM168B, RCAN1, LRP3,
ASIC1, HOXB1, SLAMF9, HRAS, LZTS1, EGR4, PDE6A, PPP3CA, ABCA2, MEIS2, BLCAP, COLGALT2, SYT11, GPRC5B, CCNO, UBL3, FTO, LGI3, TMEM158, IGDCC3, LINC00652, PTPRN2, HAPLN2, TMEM63C, ETNPPL,
C1QTNF4, NPAS2, ROCK2, COL5A3, HKDC1, FOLH1B, TOMM70, ZXDB, INF2, SHANK3, PDP1, SLCO1C1, NNAT, CPLX1, ATP1A2, KCTD17, CDC14B, ACTR3B, KCNJ2, RYR2, SLC25A23, EYA1, KPTN, MN1, LDLRAD4,
INS, ANGEL2, SPOCK3, JAKMIP1, SPEF1, CORO6, PAQR4, CCDC106, SULT1B1, NR2E1, TSC22D4, GARIN3, LMO3, GABBR1, DKK3, PPP1R1A, CORO2B, PSD, ARNT2, CNKSR2, MXRA7, RAB40B, ZNF592, SLK, STIM1,
RAB11B, ITGB1BP1, LOC100129648, BRSK2, LPCAT4, MIR9-1HG, BAAT, TPBG, TSPOAP1, MAP3K10, TTTY14, PRXL2A, CNDP1, GP5, SLC4A3, PIANP, EPB41L1, STX17, ATP8A1, CSTL1, CX3CL1, CDK17, ARHGEF4, UNC5B, HSPBP1,
ITPKA, ALPG, RGS20, FBXO3, CNTN2, SLC1A6, SIX3, SYT5, CNIH2, GNRH2, PCDH8, SV2C, RNF208, OSBP2, NTSR2, GABRA5, SPATA2, TCAF1, CDK5R2, PKIA, AASDHPPT, S100A1, SMARCD3, IL27, MMD,
PLCB1, GRIK2, TAMALIN, BCAN, FAM171A1, SLC9A1, ERBB4, TMTC4, NRSN2, DNAH6, EFNB3, CCDC85B, CAPS, CLSTN2, CA12, OPA1, NRN1L, SLC25A14, PSD2, PLPPR2, SMIM8, MOBP, CNP, ACSBG1, COL9A2,
TBC1D16, AMPD2, FAM43B, JAM3, OLIG1, GPR37, RYR3, ZNF556, C3orf18, PTPRZ1, NCAN, MBNL2, PRRC2B, PLEKHG3, FGFR3, MAPK8IP3, DLG1, COQ3, PON2, FKBP1B, OMG, IGSF3, PHLPP1, WASF1, SCG2,
GRM5, PRKCB, THY1, ZNF646, NTRK2, MYOD1, SMPD3, PLXNB3, KLHL26, OLIG2, DIRAS3, MMP17, DTNB, ANKRD34A, AKAP11, SNN, VSTM2L, RTKN, TPD52L1, DOCK1, NRGN, PLXNB1, NCAM1, KCNF1, FIG4,
SCRG1, HHATL, CAPN3, KCNQ2, KRT222, ENHO, PLLP, PPP2R2C, PHYHIP, TOGARAM1, ARL2, AHCYL1, RND2, SLC66A1, TAC3, KBTBD4, HS6ST3, AGAP2, EEIG1, SLC1A4, TINCR, RAPGEF5, MOG, NENF, RHBDD2,
TBKBP1, IDS, NPAS1, CNR1, KCNJ4, APC2, GSTM2, UBALD1, HSPH1, LHPP, IL2RA, MAPK11, GLUD1, PITPNM1, KLF16, BAIAP2, ECEL1P2, CACNG4, SLC5A5, ADAM23, ADGRB2, TLNRD1, NETO2, LMTK3, DAB2IP,
KCNE1, CACNG3, RFK, MAML2, WIF1, ANOS1, SPART, TMEM144, TMEM47, EXTL2, EPHB6, UROS, ELMOD1, SCN3A, CDHR1, HSPA1L, SLITRK3, KIFC2, ACTN2, SLC16A11, PLPPR4, FGF1, IL17D, CSTF2T, PLEKHB1,
APOE, ADCY3, NOCT, MAOB, COX6C, ARHGEF9, SIRT3, ST18, APBA1, ENPP2, ARAP2, MYRF, GRIN1, CSPG5, SNAPC2, SCAMP4, PC, ENTPD6, DAAM2, PPP1R7, NACAD, ABCC5, B3GAT1, PMP2, RAB11FIP4,
EGR3, MTERF4, NPTN, AMBN, FOXG1, HERC2, CHRNE, BBS1, NPY, PAIP2B, PRKCZ, SACS, LPL, WWC1, SLC48A1, DTNBP1, TMEFF1, GPM6B, MLF2, SLC45A3, DNAH5, IPO13, LANCL1, RABEPK, MLF1,
DYNC1I2, GCC2, HES4, NSG1, PTPRM, SLC68A1, TGM5, HROB, LARP6, NCEH1, PDE8A, CDC40, ARHGEF2, TMEM254, SPEG, CALN1, MVB12B, FOLH1, NDST3, TSPAN7, CACNA1A, EFHD1, QDPR, RNF144A, SULT1E1,
OSBPL8, FTCD, DMTN, FUT9, GPC5, RPS27A, GFAP, COBL, FMNL2, GABRD, TEX14, PAK6, BCL11B, PPT1, DNAJC7, RLIG1, AQP4, IFT46, ATP9A, NKX2-1, MYO10, ZHX3, CLDND1, TP53BP2, OTUD3,
EXTL3, DDHD2, WDFY3, LRRC43, RNF220, MAG, PACSIN1, CRELD1, XDH, CFL1, POC1A, FEZ1, SSBP4, SPTBN2, MARK4, BACE1, ITPR1, CDK19, MRFAP1, EVI2A, CHIT1, FGFRL1, RIDA, REXO1, PEX10,
ABCF3, ARF3, PLP1, GPR37L1, PALM, GJB1, SLC13A2, MAP1LC3A, NPY1R, EPN2, BOK, CDH22, ANKRD28, JPH1, MT3, IGSF8, SULT2B1, SCG5, DUSP8, TSPAN15, DUSP7, FBXO41, SAMD4B, STUM, ABAT,
BHLHE41, NIPAL4, PLK2, KIAA0930, SLITRK5, TPSD1, CXCR3, TMEM94, RRAGA, PDE2A, LHB, GNAO1, TSPYL4, CLCN1

Low expression (185):
GSK3B, JMJD7, LPCAT3, CWC25, BRD1, CHST12, BBS4, METTL17, DDX19A, SEMA4F, TRAIP, YY1, RPS14, SUPT4H1, BRD4, UBAP2L, ADPGK, CASP7, HNRNPD, UBE2K, THOC5, C22orf31, HIKESHI, IRAK4, C1orf50,
NOTCH2NLA, KLF10, GSPT1, DCPS, ATP12A, LARP4B, PSMD11, PDIA4, RAP2B, KLHL5, RO60, KLF11, HTRA2, ATF4, TM9SF1, MS4A1, CCDC50, PSMA7, ZNF184, RPL18, MORC2, IER3IP1, DLK1, HPS5, NAA40,
ASXL2, SLC27A3, TMED2, MTG1, NUP88, TNFRSF8, FOXM1, DPM3, TNPO1, SPAG4, KDM6A, UTP20, SEC61G, WDR1, ERP44, CHMP1A, TTF1, NXT1, ZNF12, ETS2, HMGCL, LSM5, ZNF140, SEC11A, PLAG1,
MARCHF6, RACK1, SHC1, TBC1D8, ADGRE1, GTPBP8, SMAD2, RPL12, H4C3, DMAC2L, DDX21, LYPD3, GTF2IRD1, NELFA, MRPL16, THUMPD2, BANP, TNIP2, FOLR1, PRELID1, KMT2E, SETD5, SUSD6, G3BP1, ROPN1B,
APOBEC2, DHX40, MAGOH, USP10, RAD23B, CKAP4, RPS8, HMGN2, RFTN1, ATP6V1G1, ING3, RNF24, RPL35A, PURA, MBD4, ITIH3, ATP2A1, RNF138, MYL12B, CNOT7, SLC7A2, MRPL53, HSPA4, CNOT8, H6PD,
APBA3, INTS11, EFHD2, SEPTIN9, CMTM6, RPL36, SYNGR4, CHMP7, CMTR1, HSD17B7, INTS6, IQGAP2, WRN, MYL2, FGFR4, COLEC10, RIOK3, SMYD2, NMD3, SLC15A4, PTRH2, PLEKHO2, CTLA4, MYL12A, STAG1,
HERPUD1, MAPK14, ELP5, C8ORF60, CIAO1, FAM111A, TMF1, ZNF778, TMEM70, ARF6, QARS, FTSJ3, VPS28, PPARG, SKP2, SERF2, NFATC2IP, CREB1, CACNA2D1, SELP, TPSB2, FLRT3, PLEKHO1, MOB1A, FAM13A,
PIM1, SYNCRIP, PMPCA, ABCA4, KDELR2, DCP1B, GNL3, TMEM230, ADSL, IL9R
